Gene list: Cyclophilin-type peptidyl-prolyl cis-trans isomerase
Species: Homo sapiens
Database: Harmonizome dataset InterPro Predicted Protein Domain Annotations
Link: https://www.ebi.ac.uk/interpro/entry/IPR024936
Set type: protein domain
Association: protein-protein domain associations by sequence similarity to domain signatures
Measurement: association by computational motif search

Genes (10):
- PPIL1 (peptidylprolyl isomerase like 1)
- PPIL3 (peptidylprolyl isomerase like 3)
- PPIH (peptidylprolyl isomerase H)
- PPIAL4A (peptidylprolyl isomerase A like 4A)
- PPIAL4G (peptidylprolyl isomerase A like 4G)
- PPIA (peptidylprolyl isomerase A)
- PPIC (peptidylprolyl isomerase C)
- PPIAL4D (peptidylprolyl isomerase A like 4D)
- PPIB (peptidylprolyl isomerase B)
- PPIF (peptidylprolyl isomerase F)
